Regulator: Prdm16 (PR domain containing 16)
Species: Mus musculus
Database: RegNetwork

Targets (6):
- Smad4 (SMAD family member 4)
- Smad2 (SMAD family member 2)
- Pparg (peroxisome proliferator activated receptor gamma)
- Smad1 (SMAD family member 1)
- Smad7 (SMAD family member 7)
- Fbxo32 (F-box protein 32)
